tob1
Homo sapiens, Harmonizome dataset GeneRIF Biological Term Annotations

transducer of ERBB2, 1. This gene encodes a member of the transducer of erbB-2 /B-cell translocation gene protein family. Members of this family are anti-proliferative factors that have the potential to regulate cell growth. The encoded protein may function as a tumor suppressor. Alternate splicing results in multiple transcript variants. [provided by RefSeq, Aug 2011] (NCBI Entrez Gene Database, 10140)

Set type: biological term
Association: gene-biological term associations from literature-supported statements describing functions of genes
Measurement: association by literature curation

Genes (17):
BTG2, CEBPD, EGF, EGFR, ERBB2, GADD45A, GREB1, GUCY2C, HIC1, IL4I1, PDE4B, PTPRN, SMAD4, TGIF1, TMCO5A, TOB1, TOB2
